Organism: Mus musculus
Source: miEAA, miRWalk GO mature

microRNAs (6):
mmu-miR-181a-5p mmu-miR-223-3p mmu-miR-297a-5p mmu-miR-324-3p mmu-miR-7b-5p mmu-miR-9-5p

microRNA set: GO0090179 planar cell polarity pathway involved in neural tube closure
